# short-term memory (GO:0007614)

Organism: Rattus norvegicus
Source: miEAA, GO Annotations indirect mature

microRNAs (4):
rno-miR-133a-3p, rno-miR-133b-3p, rno-miR-290, rno-miR-34a-5p
